Compound: Sulopenem Etzadroxil
Species: Homo sapiens
Database: Probes & Drugs

Targets (7):
- MRDA: binding agent
- DACB: binding agent
- MRCA: binding agent
- DACA: binding agent
- DACC: binding agent
- MRCB: binding agent
- FTSI: binding agent
